microRNA set: NONHSAG011129
Species: Homo sapiens
Database: miEAA, NPInter precursor

microRNAs (1):
hsa-mir-216b
